TACSTD2 (Homo sapiens): relations recorded in MSigDB transcription factor motif sets

TACSTD2 has its expression controlled by ALX1; CBFA2T2; CBFA2T3; CEBPA; FOXD3; FOXJ1; FOXQ1; HNF1A; KLF12; LEF1; MEF2A; PAX4; RUNX1; SOX5; SRY; TRAF4; VSX1.